Set: MP_DECREASED_FIBROBLAST_APOPTOSIS
Species: Mus musculus
Database: MSigDB 2026.2.Mm, Mammalian Phenotype Ontology
Description: reduction in the timing or the number of fibroblast cells undergoing programmed cell death
Exact source: MP:0013502

Members (16):
- Apaf1 (apoptotic peptidase activating factor 1)
- Bub1 (BUB1, mitotic checkpoint serine/threonine kinase)
- Casp3 (caspase 3)
- Casp7 (caspase 7)
- Ccdc80 (coiled-coil domain containing 80)
- Dap3 (death associated protein 3)
- Dcc (DCC netrin 1 receptor)
- Ddit3 (DNA-damage inducible transcript 3)
- Fadd (Fas associated via death domain)
- Lum (lumican)
- Mgst2 (microsomal glutathione S-transferase 2)
- Pdgfrb (platelet derived growth factor receptor, beta polypeptide)
- Rassf5 (Ras association (RalGDS/AF-6) domain family member 5)
- Sh3glb1 (SH3-domain GRB2-like B1 (endophilin))
- Taf4 (TATA-box binding protein associated factor 4)
- Trp53 (transformation related protein 53)
